Organism: Homo sapiens
Source: Probes & Drugs

Targets (21):
- KCNH2 (potassium voltage-gated channel subfamily H member 2): biochemical pActivity 5.01
- ADRA2A (adrenoceptor alpha 2A): biochemical pActivity 4.75; cellular pActivity 6.12
- HTR2A (5-hydroxytryptamine receptor 2A): cellular pActivity 5.89
- ADRA2C (adrenoceptor alpha 2C): cellular pActivity 5.81
- HTR6 (5-hydroxytryptamine receptor 6): cellular pActivity 5.56
- DRD1 (dopamine receptor D1): biochemical pActivity 5.6; cellular pActivity 6.4
- ADORA3 (adenosine A3 receptor): biochemical pActivity 6.02; cellular pActivity 6.78
- TACR2 (tachykinin receptor 2): cellular pActivity 6.07
- GALE (UDP-galactose-4-epimerase): biochemical pActivity 6.3
- HTR2C (5-hydroxytryptamine receptor 2C): cellular pActivity 5.72
- ADORA1 (adenosine A1 receptor): biochemical pActivity 4.81
- RORC (RAR related orphan receptor C): biochemical pActivity 5.2
- ADRA2B (adrenoceptor alpha 2B): cellular pActivity 6.43
- DRD3 (dopamine receptor D3): biochemical pActivity 5.94; cellular pActivity 6.54
- OPRM1 (opioid receptor mu 1): biochemical pActivity 4.91
- SLC6A3 (solute carrier family 6 member 3): biochemical pActivity 5.19; cellular pActivity 5.76
- OPRK1 (opioid receptor kappa 1): cellular pActivity 6.14
- FFP: biochemical pActivity 4.1
- SLC6A4 (solute carrier family 6 member 4): cellular pActivity 6.23
- SLC6A2 (solute carrier family 6 member 2): biochemical pActivity 5.29; cellular pActivity 5.56
- NR1I2 (nuclear receptor subfamily 1 group I member 2): biochemical pActivity 5.0

Compound: HALOPROGIN
